regulation of B cell receptor signaling pathway
Homo sapiens, Gene Ontology annotations

Any process that modulates the frequency, rate or extent of signaling pathways initiated by the cross-linking of an antigen receptor on a B cell.

Identifier: GO:0050855
Synonyms: regulation of B cell receptor signalling pathway; regulation of B lymphocyte receptor signaling pathway; regulation of B lymphocyte receptor signalling pathway; regulation of B-cell receptor signaling pathway; regulation of B-cell receptor signalling pathway; regulation of B-lymphocyte receptor signaling pathway
Parent terms: is a regulation of antigen receptor-mediated signaling pathway
Regulates: regulates B cell receptor signaling pathway
Child terms with annotated genes: negative regulation of B cell receptor signaling pathway (11); positive regulation of B cell receptor signaling pathway (7)
Aspect: biological process
Evidence codes: IBA biological aspect of ancestor; IEA electronic annotation; IMP mutant phenotype; ISS sequence or structural similarity; NAS non-traceable author statement

Genes annotated directly (6):
- PTPN22 (protein tyrosine phosphatase non-receptor type 22): involved in, NAS PMID:19265110
- GCSAML (germinal center associated signaling and motility like): involved in, IEA
- FCMR (Fc mu receptor): involved in, ISS
- GCSAM (germinal center associated signaling and motility): involved in, IMP PMID:23299888; IEA; IBA
- LYN (LYN proto-oncogene, Src family tyrosine kinase): involved in, ISS; IBA
- CD19 (CD19 molecule): involved in, IMP PMID:9382888

Further genes annotated to more specific terms (17):
- CD72 (CD72 molecule)
- NFAM1 (NFAT activating protein with ITAM motif 1)
- CD81 (CD81 molecule)
- CD22 (CD22 molecule)
- LPXN (leupaxin)
- CD5 (CD5 molecule)
- MIR18A (microRNA 18a)
- MIR19A (microRNA 19a)
- GPS2 (G protein pathway suppressor 2)
- FCGR2B (Fc gamma receptor IIb)
- PTPN6 (protein tyrosine phosphatase non-receptor type 6)
- CD300A (CD300a molecule)
- STAP1 (signal transducing adaptor family member 1)
- PRKCH (protein kinase C eta)
- FOXP1 (forkhead box P1)
- MIR34A (microRNA 34a)
- FCRL3 (Fc receptor like 3)
